Organism: Rattus norvegicus
Source: Gene Ontology annotations
Aspect: molecular function
Evidence codes: IBA biological aspect of ancestor; IDA direct assay; IEA electronic annotation; IMP mutant phenotype; ISO sequence orthology; ISS sequence or structural similarity

Genes annotated directly (8):
- Slc12a3 (solute carrier family 12 member 3): enables, IDA PMID:16275913; ISO
- Slc4a8 (solute carrier family 4 member 8): enables, IEA; ISO
- Scnn1b (sodium channel epithelial 1 subunit beta): contributes to, IDA PMID:8107805; ISO
- Slc8a2 (solute carrier family 8 member A2): enables, IDA (occurs in plasma membrane) PMID:8021246
- Cnnm4 (cyclin and CBS domain divalent metal cation transport mediator 4): enables, IBA; ISO
- Scnn1a (sodium channel epithelial 1 subunit alpha): contributes to, IDA PMID:8107805; IMP PMID:9118951; ISO
- Slc23a1 (solute carrier family 23 member 1): enables, ISS; ISO
- Scnn1g (sodium channel epithelial 1 subunit gamma): contributes to, IDA PMID:8107805; ISO

Genes annotated directly: enables, IEA (7):
Slc1a2, Slc4a7, Slc1a3, Slc1a7, Slc1a1, Slc4a10, Slc1a6

Further genes annotated to more specific terms (158):
Asic1, Asic2, Asic3, Asic4, Asic5, Atp12a, Atp1a1, Atp1a2, Atp1a3, Atp1a4, Atp1b1, Atp1b2, Atp1b3, Cacna1g, Cacna1h, Cacna1i, Chp1, Chp2, Gria2, Grik1, Grik2, Grik3, Grik4, Grik5, Grin1,
Hcn1, Hcn2, Hcn3, Hcn4, Kcnk1, Kcnk3, Kcnk9, LOC120101643, LOC120101644, Mcoln1, Mcoln3, Mfsd2a, Myh9, Naglt1, Nalcn, P2rx7, Pkd2l1, Scn10a, Scn11a, Scn1a, Scn2a, Scn2b, Scn3a, Scn3b, Scn4a,
Scn4b, Scn5a, Scn7a, Scn8a, Scn9a, Slc10a1, Slc10a2, Slc10a3, Slc10a4, Slc10a5, Slc10a6, Slc12a1, Slc12a2, Slc13a1, Slc13a2, Slc13a3, Slc13a4, Slc13a5, Slc17a1, Slc17a2, Slc17a3, Slc17a4, Slc17a6, Slc17a7, Slc17a8,
Slc18a1, Slc18a2, Slc20a1, Slc20a2, Slc22a1, Slc22a3, Slc23a2, Slc24a1, Slc24a2, Slc24a3, Slc24a4, Slc24a5, Slc28a1, Slc28a2, Slc28a3, Slc29a1, Slc34a1, Slc34a2, Slc34a3, Slc38a1, Slc38a2, Slc38a3, Slc38a4, Slc38a5, Slc38a7,
Slc41a1, Slc41a3, Slc4a11, Slc4a4, Slc4a5, Slc4a9, Slc5a1, Slc5a10, Slc5a11, Slc5a2, Slc5a3, Slc5a4, Slc5a4b, Slc5a5, Slc5a6, Slc5a7, Slc5a8, Slc5a9, Slc6a1, Slc6a11, Slc6a12, Slc6a13, Slc6a14, Slc6a15, Slc6a18,
Slc6a19, Slc6a2, Slc6a20a, Slc6a20b, Slc6a3, Slc6a4, Slc6a5, Slc6a6, Slc6a7, Slc6a8, Slc6a9, Slc8a1, Slc8a3, Slc8b1, Slc9a1, Slc9a2, Slc9a3, Slc9a4, Slc9a5, Slc9a6, Slc9a7, Slc9a8, Slc9a9, Slc9b2, Slc9c1,
Slc9c2, Spns1, Tmem43, Tmem65, Tpcn1, Tpcn2, Trpm5, Trpv3

GO term: sodium ion transmembrane transporter activity
Enables the transfer of sodium ions (Na+) from one side of a membrane to the other.
Identifier: GO:0015081
Synonyms: sodium transporter activity
Parent terms: is a metal ion transmembrane transporter activity
Child terms with annotated genes: sodium channel activity (49); calcium:sodium antiporter activity (10); P-type sodium transporter activity (9); solute:sodium symporter activity (87); sodium:proton antiporter activity (16); magnesium:sodium antiporter activity (2); sodium,bicarbonate:chloride antiporter activity (3)
